Curated Gene Ontology annotations of one organism
Evidence codes: EXP inferred from experiment

lacto-N-biosidase activity (molecular function, GO:0047403)
- HN014_05325 (Lacto-N-biosidase/N-acetyllactosaminidase): enables, EXP PMID:39239753

Organism: Aquimarina sp. TRL1
